Relations of Homo sapiens MEIG1 in curated interaction databases, through Pathway Commons

MEIG1 interacts with NCOA5 (BioGRID) [PMID 32296183]; PACRG (IntAct/BioGRID) [PMID 32296183]; POLR2J (BioGRID) [PMID 17643375]; SPAG16 (HPRD) [PMID 15328412].